Organism: Homo sapiens
Source: Probes & Drugs

Targets (5):
- IMPA1 (inositol monophosphatase 1): biochemical pActivity 4.45
- NADD: biochemical pActivity 4.29
- MAPT (microtubule associated protein tau): biochemical pActivity 5.88
- TP53 (tumor protein p53): biochemical pActivity 4.8
- RXFP1 (relaxin family peptide receptor 1): biochemical pActivity 4.55

Compound: AC1LJNG0
